Carcinoma
Homo sapiens, Harmonizome dataset CTD Gene-Disease Associations

A type of malignant cancer that arises from epithelial cells tending to infiltrate the surrounding tissues and give rise to metastases. (Experimental Factor Ontology, EFO_0000313)

Link: http://ctdbase.org/detail.go?type=disease&acc=MESH:D002277
Set type: disease
Association: gene-disease associations by manual literature curation
Measurement: association by literature curation

Genes (3062):
ITGA5, TP53I3, ENO1, ATP7B, MGP, ADCY5, BCL2, RASA1, ACTN4, EZR, KYAT1, SNRPD3, EEF1A1, PGR, HNRNPA1, TYMP, TMEM37, TP63, BASP1, TF, ITGB1, RAN, LY96, ABCB1, EPCAM,
SNCG, LIN7A, SOD2, STAT5A, VHL, PEBP1, BCL2L1, DNMT1, KRAS, URI1, RPL6, RPL3, SCD, RB1, SELENOP, H3-3B, KRT5, GLYCAM1, G0S2, DES, MPZL1, MET, ATP5IF1, LSR, TARBP2,
ACKR3, ACTB, AQP1, PKM, COL5A1, PTBP1, PIK3R1, PDGFA, FHIT, TKT, PSMA4, CCNH, GSTP1, CAPZB, PADI4, CASK, ANXA1, ANXA4, ANGPTL4, GATM, HRAS, EFEMP1, LPL, SPINT2, DBI,
PRDX2, RBP1, RBP4, RCN1, RHOA, RASGRF2, TSHR, TP53, PHB1, LGALS7, PTGS2, PTGS1, IL6ST, FN1, OXT, KRT71, UBE2I, S100A6, BRCA1, INSIG1, PLK2, ALCAM, TPM3, TGFBR2, PRLR,
TSC22D1, THRSP, TGFB1, VAMP8, CORO1A, YWHAZ, FABP4, PGAM1, CNN3, EIF5A, NSMF, CDC42, EPHX1, HIF1A, HBA1, SCARB1, MDH2, XDH, PPARA, KITLG, ACTG1, EGFR, CDH1, MERTK, TRPS1,
SOX9, SRSF2, PLAUR, UCP2, DNMT3B, PTEN, GNAI2, GDA, RPS14, GGT1, TLE4, SLC25A10, SGK1, S1PR1, CDK4, TLR4, MIF, ESR2, ESR1, SLC12A2, TUBB2B, PSME1, FURIN, CDS1, GSS,
ID4, ID3, CSN2, CSN3, PTN, CSF2, CSF3, GSTT1, NDN, MRC2, MYC, GATA3, CCND1, MT-CO1, ACSL1, STMN1, DUSP6, STAT3, FAS, CDKN1A, PCNA, JUN, BAX, HSPB1, CD44,
NQO1, IL6, VEGFA, MGMT, GADD45A, CASP3, MDM2, SERPINE1, SERPINB2, CDKN1B, CCN2, CCNB1, CDK1, VCAM1, MMP9, CAT, RELA, IL1B, CYP1A2, NFKBIA, PARP1, CCNG1, CEBPB, CYP2E1, TNF,
CASP8, TYMS, H2AX, TOP2A, HSPD1, IFNG, CDK2, COL1A2, ATF3, FASLG, GSTM1, CCNE1, MMP2, TIMP1, CCNA2, ID2, MAPK1, ABCC1, FOS, CCL2, GJA1, THBS1, CXCL10, CYP1A1, ERBB2,
SPP1, NFKB1, HMOX1, ODC1, BTG2, DDIT3, ICAM1, BIRC5, AURKA, SOD1, NFE2L2, BBC3, GCLC, MAPK3, F3, EGR1, SLC2A1, PLAU, SP1, BAD, MT2A, IGFBP3, CYP1B1, TNFSF10, IL4,
IGF1R, NR3C1, POR, CTNNB1, NME1, HSPA5, NOS2, COL1A1, CASP9, MKI67, CDKN2A, MMP1, IL10, LGALS3, MAPK14, BIRC3, DCN, HSPE1, RAD51, S100A8, MAPK8, CP, CYBA, IL2, GSTA2,
PPARG, AKT1, LCN2, KEAP1, CEBPA, MT1A, IER3, CXCL8, UGT1A6, SFRP2, GSK3B, VIM, GSR, UBE2C, DPYD, GPX3, CYP3A4, FOSL1, CD74, CDC25C, HSP90AA1, TIMP3, GPX1, PRKCD, APAF1,
CDC20, CCL5, EDN1, DUSP1, GCLM, BCL6, GHR, XRCC1, IGFBP1, GDF15, HSPA1A, BIRC2, GSTA1, ABCC3, IGFBP5, IGFBP4, CCN1, TSC22D3, KRT8, MTOR, ACTA2, ABCC2, AKAP12, CCL20, NOX4,
MMP3, MCL1, MAPK9, CES3, NOS3, TNFRSF10B, CASP6, SFN, FGF7, MPO, IGF1, F2R, PCK1, ANXA2, TAGLN, SLC16A1, KRT18, XBP1, CXCL1, HGF, GSTM3, CHEK1, RRM2B, ID1, IL1A,
CLU, SMAD2, CAV1, C3, FGF2, SPARC, S100A9, CD14, UBD, SRXN1, CCND3, DDIT4, MGST1, TIMP2, RPS6, NR1I2, GSTA3, HSPA9, TFAP2A, LMCD1, LMNA, CXCL12, MAP2K1, LDHA, TAP1,
CSF1, EEF2, ABCG2, PTTG1, IL12B, CD36, NRG1, GSTA4, S100P, E2F1, TRIB3, OAT, RPS27L, LHB, PLK1, ATF4, SPON1, CYP17A1, CFLAR, EMP1, IRS1, XRCC5, EGF, HDAC1, ALB,
MME, TNFRSF1A, PRKCA, RBM17, SRC, ABCC5, PPP1R15A, SQSTM1, ALDH1A1, HMGCR, FSHB, HSPA1B, TGFB2, TXNRD1, CALR, HSD11B1, XRCC6, GSTT2, COL4A1, EIF4EBP1, BNIP3, HSPA8, TNFAIP3, OGG1, MCM6,
RBBP4, AREG, NCF1, LEP, NUPR1, CRYAB, PMP22, CD4, F2, CXCR4, CX3CL1, NPM1, LBP, G6PD, INHBA, IL12A, APEX1, ADM, PRC1, APOE, CYBB, TK1, STAT1, BDNF, ANXA5,
CASP7, HMGCS1, TERT, ARHGDIB, BID, VWF, PRDX1, UNG, CCL3, PMAIP1, UGCG, SLC3A2, RRM2, MFGE8, ZFP36L1, SRGN, IGFBP2, AHR, GSTM2, ASS1, CCNB2, TFPI, CTSD, FYN, BECN1,
GSN, CD8A, EDNRB, CASP2, ATF5, ERBB3, ALDH2, BAK1, VDR, ACOX2, DAB2, CASP1, PTGR1, B2M, CITED2, JUNB, PTPRG, FHL1, NAMPT, IL13, GLUL, GAPDH, PLAT, ABCC4, IGFBP7,
NEK2, RASSF1, DUSP4, MAP1LC3B, A2M, GSTO1, NUSAP1, BTG3, P4HA1, SMAD3, GPX2, PHLDA1, BUB1, CDKN2C, CD40LG, PROM1, CTSB, PPBP, DLC1, ALDH3A1, ISG20, TFF3, TGFA, CXCL9, MCM5,
AQP3, LGALS8, KLF2, KPNA2, KIF23, TRAF1, BUB1B, MAP2K2, CFD, ALAD, TPI1, CLDN7, HPRT1, FDFT1, FOXO3, VLDLR, PSMB4, DHFR, SLC2A2, NFKB2, CXCL5, TNC, TSPO, TXNIP, ADIPOQ,
CKS1B, TUBB, KLF6, CCL7, DCT, PRNP, PTPN11, TFPI2, ZMAT3, CRP, CREBBP, AXL, PPARD, CHEK2, IL1RN, MAP3K1, HERPUD1, CXCL2, LIF, HMGB2, CCR2, TRIM2, ARL6IP5, FASN, PLA2G2A,
IFNB1, KLF5, SPHK1, ME1, FOXO1, MUC1, MAOA, CDC6, TNFRSF1B, ALDOA, AKT2, CD9, CAPN2, SOCS3, CYP11A1, IL18, PON1, CLTC, CNN1, BGN, ITPR1, HSPA2, NRP1, LGALS1, MCM2,
SERPINB5, ERCC5, MMP13, IKBKB, CYCS, PRKCB, CKS2, NR4A1, AKR1B1, TPD52, CCND2, CCL11, RAF1, WNT5A, LAMC2, AR, PHGDH, KLF10, BSCL2, FEN1, RAC1, GUSB, CTSH, MMP14, SREBF1,
POU5F1, CD38, MAP2K6, PTP4A1, APOC1, GRB10, DKK3, TRIB2, GPT, TLR2, RPSA, CASP12, PDIA3, XIAP, TOB1, SLC29A1, ATP5F1A, ASNS, TPM1, PIM1, NOLC1, STAR, FANCG, HDAC4, PERP,
MAD2L1, BMP7, EIF5, IL1R1, POLB, IRF1, GLRX, SESN1, PSMB6, RUNX3, ANXA3, DFFA, ABCB6, GADD45G, GCK, CTSS, NEDD9, UBC, AFP, MXI1, E2F3, HMGA2, NDC80, COL3A1, DAD1,
S100A4, JUND, TMSB10, POSTN, UGT1A1, STIP1, PDIA4, MKNK2, TPP1, ENPP2, CKB, S100A10, LMNB1, IL23A, HTRA1, CD81, CDA, DUSP2, CENPF, ERCC1, MMP7, RFC5, DDB2, AGR2, IDE,
APP, CREB1, ARG1, ATP2A2, PPP1R2, CCN4, RELN, TNFSF11, EIF4E, CHI3L1, EMP3, FSTL1, IL24, NR1H3, PRKCE, CUL5, CD55, HAMP, TMPO, AGT, FANCC, FGA, GPD2, GPNMB, SLC20A1,
DUSP5, NBN, RAMP2, BSG, PDLIM1, FDPS, TFRC, DKK1, PHLDA2, MAPRE1, SLCO2A1, LAMC1, PTK2, EPHX2, THBD, IL1R2, SHC1, BIK, CDKN1C, PLS3, RAMP1, CCT2, CLDN1, LY6E, FHL2,
ANPEP, ECI1, AURKB, JAK2, ATM, PSMB2, USP18, TMSB4X, SLC2A3, BLVRB, VCAN, ABLIM1, TANK, MARCKS, NCF2, GADD45B, FTH1, CCNE2, C1QB, BCL2L11, CDH11, RACK1, CALD1, CSRP2, MSH2,
FABP6, SDC1, CTSL, CTH, XRCC3, AK2, SOD3, ATP1B1, MTHFD2, ETS1, MCM7, MPRIP, MYH7, RPS6KB1, NFKBIZ, GLS, PSMA1, SDCBP, PIR, AOX1, ISG15, MR1, AHCYL1, PSMB3, PROCR,
CKAP2, FBLN1, SRM, CLDN3, IL7, CCNG2, MT1E, COL5A2, SHH, CD63, TCP1, POLA1, APOA1, IL5, DIABLO, ATP5PO, HMMR, FBLN2, LITAF, CRABP2, PSMA2, HSP90B1, NUCB2, EREG, EFNA1,
NDRG1, GNE, CA12, HNF4A, FCGR2A, GDF10, GLI1, CCAR1, CAMK2B, RSAD2, TSC2, FMO5, BTG1, HES1, BHLHE40, AHRR, PRKCZ, HBB, DUSP3, PECAM1, RGS2, FSHR, PDGFRA, TFF1, NFKBIB,
ADAMTS1, PAH, AKR1C2, TUBB4B, PDLIM3, NDUFS8, LY6D, ARG2, DNAJB9, TAT, MT1X, SIRT1, MAP2K3, SERPINE2, TNNI3, CXCL14, RUNX1, COMT, HSD11B2, EPO, CD68, CPT1B, KAT2B, DBN1, LIPG,
ECE1, TMEM47, TXN, GAS6, BCL2A1, BHMT, ACACB, COL6A3, RBPMS, SLBP, DDX23, IRS2, LDHB, PF4, NFIB, APOB, DMRT1, WFDC2, CTNNA1, LXN, PPM1D, CYB5A, MYLK, SAT1, TGM2,
FABP1, NR1D2, GCH1, HSD3B1, SERPINH1, SLC7A11, TP53INP1, FLT1, CASP4, IFIT3, LEF1, NGF, MCM4, TH, HMGCS2, FKBP5, HDAC2, PIGA, EIF4A1, PDCD4, BMP2, GSTM4, SLC1A5, SAA3P, XAF1,
MYH11, BUB3, PLD1, FABP3, PTGES, AKR1C1, RGS16, CANX, CD24, DYNLL1, IFITM1, SORT1, KRT19, DNAJA1, KCTD12, GSPT1, PDK4, ZWINT, CAPN1, SULT1A1, PLSCR1, TJP1, LOX, PROS1, NRIP1,
NREP, KIF20A, DUSP14, CD59, CAPG, AGER, MAF, SELP, KLF9, HSF1, CDC25B, SPATA7, GFI1, FAM171A1, CD52, RPA1, ECM1, PKP2, ENC1, RGS4, COL2A1, HBEGF, FAT1, GUCY1B1, P2RX7,
SPAG5, EPAS1, H4C3, SULF1, SNX10, PCOLCE, CD48, PPP1CB, NCOR1, SOX4, IFIT1, CST3, SLC1A3, KLK6, RGL1, FMOD, PDE4B, ITGB5, SMAD1, PDGFB, KYNU, NR1I3, HSPB8, PTGDS, KLF4,
CYP19A1, CREM, SLC1A2, FGF1, MMD, HSPH1, TTR, ERCC2, NRAS, KDR, AKR1B10, PLIN2, WEE1, ROBO1, CDKN2D, STK17B, TRAP1, PRKCH, RANBP1, ABCA1, PLTP, OSMR, TIPARP, ANGPT1, CA2,
NAT1, LDLR, PCK2, TNFRSF11B, FOXN3, ADAM17, MAPKAPK2, GPER1, ACADL, TNFSF9, CD69, RPLP1, LTBP2, INSIG2, C1QA, ADD3, SDS, ASL, RHOU, SP3, ST13, IFRD1, UGT1A8, STC2, UCP1,
RARA, STAT6, PLK3, DUSP10, MVP, NASP, RPS3A, SPRR1A, ARPC1B, PPP2CB, HSD17B2, VEGFC, C1S, CPT1A, TCF7, VASN, ITGA2, NHERF1, TPX2, PPP2CA, NKD2, THRA, SLC40A1, SLC22A7, GJB2,
ALDOC, MAGEA6, FCER1G, KRT14, CRIP2, DBF4, ERBB4, NFIC, CHUK, CDH2, ZFP36, HSP90AB1, GOT1, GRIA3, SERPINA7, IL11, SKP2, NR4A3, EP300, PGK1, CBR1, IL33R, GRK5, IFITM3, APLP2,
ALDH3A2, TXN2, SMAD4, SLPI, GSTK1, ACE, IDI1, TNFRSF12A, DNAJB1, UBL3, RALB, OSBPL10, ACO1, IL17A, HMGB1, PSMB5, HK1, S100A11, ECHS1, BCAT1, RTN4, ABTB2, AKR1C3, NFE2L3, TBX21,
SEC62, SORBS1, CCT3, IFNA1, COL4A2, CYP2C9, CALM1, SESN2, CYP3A5, IKBKG, LIG1, MAP3K8, KLHL24, RRAD, RCAN1, PKLR, NR4A2, JAG1, DNMT3A, SLC22A8, HADH, MRAS, CYP7A1, RPA3, FGD4,
IL12RB1, DEFB1, RTKN, IGF2, CYB5R3, CENPA, CEACAM1, CAMK2A, BMP4, TP73, PDK1, BAG3, PSAT1, SLC22A3, MT3, IDH2, FGF21, TTK, MAP7, SULT2A1, PCCA, HSD17B4, JAK1, SLC7A5, MAP3K5,
COX5A, PSMD12, OLR1, ETS2, SDC2, MYH6, AKAP8, ATP5F1B, FST, GFAP, SLC2A4, WNT4, PARD3, VCL, CXCL16, FAM107A, TPP2, PHYH, EPOR, BAMBI, PDLIM7, GFRA1, ATP6V1A, PRL, SRD5A1,
POLR1H, ANXA6, VCP, PNRC1, IVNS1ABP, LAMA3, LAMA5, AVPI1, TRAF3, MACF1, KRT23, NEXN, SLC31A1, RND3, BRAF, RACGAP1, DDC, YWHAB, OLFML3, KIF15, PSMC2, FMO2, CDKN3, SLC22A5, ZNF552,
UGT2B7, ALOX5AP, WT1, CDK6, FXYD3, PIGR, NKAIN1, HLA-F, PTGES3, CD3E, RNF34, SPR, NOD1, PDGFRB, SNCA, FOXM1, CCL22, DHRS3, MELK, H1-0, TUBA4A, MDK, CEBPD, ESM1, LTA,
BST2, TNFRSF21, LGALS3BP, FDXR, ELF3, EHHADH, PPARGC1A, REST, ARHGAP24, TPH1, MAGED1, TOR1A, AMHR2, MAFF, FCGR2B, MSH6, TSHB, PDXK, SFRP1, FUBP1, CD28, IL2RG, CD151, SPINK1, SLC67A1,
FAM107B, CD40, RRM1, PRKDC, CHAC1, NR5A1, EEF1G, AHCY, LUM, PDZK1, NINJ1, PAICS, CPS1, GPAM, DGAT2, TUBB3, TNNT2, EPRS1, CCNO, QPRT, HDHD3, EEF1A2, COX6A2, CSE1L, RRAS,
GAS7, RPL17, PPM1A, ATF2, HSPA4, IGF2R, XPC, FBXO32, KIF2C, AKAP9, MYH10, OCLN, VAV3, CDH17, MAP4, SIAH2, EFHD1, LTA4H, PRKD3, DAPK3, DDX5, APRT, MSLN, RSRP1, SEPHS2,
TYROBP, LOXL4, SMAD7, PSMB1, SULF2, BAG1, FAF1, MX1, FOXA2, CSK, ARNT, SULT1E1, FADS1, BNIP3L, RAD50, PRDX6, PTCH1, PSMB9, PPAT, RGCC, SERPINA3, HCK, DFFB, SMOX, STX3,
OLFM1, HPCAL1, NFE2L1, MLH1, LTBP1, NFATC3, HPGD, PTGER4, RFC1, BANF1, LGALS4, ASAH1, TGM1, ACADM, LCK, ATR, UGDH, CDC34, CTTN, VAPA, CYP2A6, BMAL1, ACAA2, MAP2K4, SLC25A4,
NFIX, HOXA5, PXDN, PLEKHB1, EIF4G2, DICER1, TGFBR3, RPL10, GH1, FOSL2, MBP, HIPK2, NAP1L1, CGA, TACC3, CD47, S100G, FGFR1, EPB41L2, PPIB, HNRNPK, DDIT4L, QTRT1, ABCC8, PTPRK,
ST3GAL1, ST3GAL5, MGST2, MXD1, DARS1, PLCG2, CSPG4, MUTYH, ALAS1, SOCS2, ITGAM, NR5A2, KLK3, F2RL1, APOD, HMOX2, ALDH1A3, OSGIN1, HNRNPA2B1, WWOX, CCL8, SCARB2, TBL1XR1, TGFBR1, NFIL3,
HNRNPL, ATP7A, LYN, LRP1, CDCA8, DAPK1, HP, PLOD2, CENPE, P4HB, XPA, SOCS1, MCM3, LIFR, PYY, TIMM23, SRI, ABCB4, RASA2, NAT8, IL15RA, RGS1, IFI30, CDCA7, PABPC1,
HAO2, ECH1, NPPA, CSF1R, PHLDA3, GHRL, UCHL1, OPTN, STOM, NID1, HNMT, CSAD, TOP2B, DNAJA2, ATP5MC1, GCNT3, KIF3A, MYBBP1A, MAP3K4, BMP5, ANKRD11, GTF2I, YWHAE, MAT1A, DGAT1,
BRCA2, DPP4, MICB, MICA, MRPL33, DCK, CDCA3, SLC13A3, H19, CHAF1A, REL, CCL1, APLN, ECT2, ATP2B1, NR0B2, DECR1, ITGB3, RET, OPA1, MATN2, POLR1B, HMGN1, G6PC1, FABP5,
PIK3CA, SHMT1, PSMA5, COL12A1, AMACR, HNRNPH1, MRC1, EIF4G1, RAD23B, PGRMC1, PDPK1, FADD, TNFAIP6, CDKN2B, F7, NDRG2, DNAJC3, CES2, HLA-C, BCAT2, PLPP2, TIMM17A, MOK, KRT6A, EXOC4,
S1PR5, SKIC8, RXRA, ABCB11, BDH1, RHOC, GLA, F8, FGG, CYP7B1, CCL4, ZEB1, RORA, SLC2A5, SERPINA1, NPC2, PSMD1, SPON2, GAS1, RFC2, NFYA, PREP, PRPS1, TUBG1, MYO1E,
KLF13, PPP3CA, NES, CLDN4, ACSL3, ATP1A1, CD27, HCFC1R1, HNRNPM, EXOSC5, CSTB, CYP4A11, ASPM, E2F8, NRF1, SLC4A4, RFC4, BCL2L2, IHH, SMC4, SLC27A1, UMPS, SIK1, SOX2, ITGA2B,
ADCY6, RGS10, KRT13, BTF3, IFI6, PSD3, RPS15A, BMI1, C1QC, MAPK7, GSTA5, ITGA6, IGFBP6, PLA2G4A, RUNX2, PPIF, PAFAH1B1, JUP, ANGPT2, SNAI1, ACAT2, ADA, FKBP4, REG3G, BBS2,
RPL26, COMMD3, F12, CSTA, TRIM24, DYRK2, LYPLA1, HMGN3, ANKRD10, GNL3, PTPRE, AKR7A3, PTGIS, PPL, ANKRD1, SOX17, PBK, KIF11, APOA4, LAMB3, MTUS1, TRAF2, PLK4, NTRK1, CXCL11,
TDG, SHANK2, HNRNPAB, SLC47A1, PSMA7, CBR3, ANGPTL2, TCF4, MYL1, NDRG4, ACP3, MEX3B, NUP58, SRPX, NGEF, PROC, FNDC5, COQ7, CDX2, BLCAP, CXCL3, GAST, CCR5, KCNN4, MT1G,
LAMP2, FKBP1B, UBE2L3, CABLES1, ATXN3, PSMA6, IFITM2, OAS1, DLK1, FTL, GAL, PCSK9, HSD17B3, DCLK1, TMEM97, MSMO1, POLK, ADAMTS2, KIFAP3, CFB, RAD54L, IL4R, SLC7A8, WWTR1, RPS10,
ROCK1, ERCC4, PAWR, CLIC4, TFDP1, ELOVL5, NPPB, APC, EIF2S1, MCAM, SLC6A9, AIFM1, HNF1A, PSMB7, NTF3, GLB1, KRT15, MAPK12, CLCA1, SELENBP1, CD274, TSPAN8, TOP1, DLGAP4, HNRNPC,
NCKAP1, USF2, INSR, PDIA6, APOBEC3C, HOXB4, UGGT1, NUDT15, THUMPD1, GTF2E2, LPAR1, CYP26B1, CIDEA, PTGER2, SKIL, P2RX4, CXCR3, TSKU, FZD4, TCF3, PLCE1, EIF2S2, DAXX, HEPH, RPS6KA2,
AZGP1, RHOQ, ARHGEF7, RPS15, PELI1, EFNB1, HAL, CBS, CD86, ALDH1B1, DYNLL2, GEM, ACADVL, MPZL2, CSNK2A1, ERC2, QKI, ABL1, ABCG1, CDC25A, PLPP3, PLG, EVI2A, PLOD3, USP14,
MAPK6, CREG1, SCPEP1, SET, SLC5A6, CFH, GAMT, HSD17B7, CA3, ADH1A, INHBB, TEK, NFIA, HAVCR1, TGFBI, PTK2B, MAGEA12, DYNC1I2, BCL2L12, RABIF, FAM120B, GATA5, KHDRBS3, ANAPC5, SMYD3,
TCF21, REEP3, CEP57, SLC43A1, IGF2BP3, CCT8, RNF14, SCARA5, PTPRA, DEPTOR, DVL1, NAIP, KAT6B, SPATA20, CD2AP, SYNCRIP, EMP2, GART, HSD17B11, HDAC3, PRF1, KRT17, FZD1, PLAAT3, RPL27A,
NOL3, DDR1, TCF7L2, BMF, RBBP8, KIT, MYO5A, MIR494, FGFR2, DLGAP5, BCL3, H1-2, ALAS2, COL11A1, RFC3, NCAM1, NR2F2, NUCLEOLIN, AHNAK, IFNGR1, HNRNPU, GARS1, RPL7, FUT8, EIF3A,
SFXN1, NCOA2, GRN, PER2, SLC30A1, IDH1, RPL12, GPC4, GALNT7, ATOX1, COBL, PLEKHA5, SEM1, SQLE, HSPA1L, AK4, ERP29, THY1, PML, MYBL2, GOLGA8A, PHF20, MMP12, ELOC, VDAC1,
VGLL4, FANCI, EGR2, COL6A2, DSC2, GREM1, DHRS2, CYP2F1, ITPR3, CADM1, CEBPG, SCNN1A, PRKAA1, SELE, PKD2, KMO, FARS2, IFNAR2, CYB5R1, SUB1, MORF4L2, MKLN1, GIPC1, GCNT2, PCSK6,
RARB, CACNA2D1, HSD17B12, CCN3, IFI27, CRIP1, PTMS, SRSF5, STK39, ENO3, HMGA1, MCM10, BIRC7, HAND2, PPIA, DBP, TRIB1, FABP7, SPC25, CFDP1, C1QTNF6, RPL29, C1GALT1, NFKBIE, TMTC2,
AQP11, FAM20C, NDUFA13, MT1H, REV1, UQCRH, CCNC, IL6R, TIMELESS, UGT1A3, DNAJC9, COX7A2, PCCB, KDM4B, ACO2, CES1, ITGB4, EGLN3, STAT5B, SLIT2, ETV5, DKC1, DMBT1, PIK3R3, FLNB,
HIGD1A, KIF22, DLAT, DAP, CDK5, WIF1, HSPA4L, CISH, VNN1, NEK4, DUT, MFN2, MMP16, NPTX1, ACAT1, PALM2AKAP2, RAB11A, SEC63, SLC11A2, INPP4A, NADK2, UBAC1, UTP3, NIFK, FER,
NLRP12, FILIP1, ERC1, KLRK1, SERPINA12, LAMB1, COX5B, NT5DC2, IL1RAP, FZD2, RRAS2, CACNA1C, MAP3K6, AQP4, SDHA, ACHE, MAPT, CYP27A1, MIR199B, ACLY, TGFB3, ADCY9, USP9X, FLRT2, MSRA,
PKIA, REV3L, TRIM28, GALNT10, PMS2, PALS2, ELK3, SHISA2, FGFBP1, HAT1, PTX3, HELLS, CKM, RAD51C, RAC2, GRPEL1, ATP1B3, VDAC2, PLN, PADI1, SLC27A2, IRF7, FADS2, CIB1, PGGT1B,
DDX27, RCHY1, ATP11C, SNRPE, H2AZ1, H3-4, CAST, FANCD2, PPP1R10, EIF4A2, FAH, BLM, PTPN13, EFEMP2, UROD, LGR5, E2F5, LTBP4, WNT11, AGL, ARHGAP5, RPS5, RAD51AP1, LCAT, CD80,
NTRK2, ADORA3, LOXL2, CRYZ, ACOT1, SFPQ, ELOVL6, XRCC4, AARS1, RPS24, BAIAP2L1, MIR34A, PMM1, TRPM4, CDC27, FUCA1, MYOG, GPM6A, NNAT, ORM1, IL2RA, VAV1, SEC61G, BNC2, TPD52L1,
GNMT, SLC38A2, CDCA5, DHX15, ATP2C1, COL18A1, LPAR6, PEX11A, CHAT, MYCN, MAFK, MX2, PKDCC, CSRP3, E2F6, CYB5B, RNF144A, GATA4, TEX261, SELL, TSPAN3, SPRY2, SULT1B1, CCNF, PPIC,
MAPKAPK3, ENTPD2, CTBP2, PSMD8, MAP3K12, ATIC, TCF12, ARL4C, TJP3, LBR, RPL13A, PRKAB2, UPB1, TENT5A, SRF, ACOT4, CYP3A7, TFF2, AIF1, SLC37A4, RPS6KA1, PRMT1, ESPL1, IFIT2, ZBTB16,
GREB1, SMC2, CFL1, ACACA, CYP2C19, NDEL1, COL27A1, RPGR, NDUFA9, CDC45, KRT20, STYX, SPRR2A, GLO1, OGT, IGFALS, SLC7A2, CCN5, POLD1, PLA2G5, CRABP1, PPP1R14A, NMT2, PDE2A, CALCRL,
ADRM1, DYNC1H1, MCF2L, UCK2, CPT2, SDC4, YWHAG, TST, NCAPH, TCF19, NQO2, RBM3, ADK, IDH3A, PODXL, USP2, CTSC, RELB, FBP1, LIPC, DAG1, YBX3, S100A13, POLD4, CAV3,
SLC27A5, STARD4, DIO2, SERP1, GOLGA4, GJA4, EIF2AK3, HINT1, RHOBTB1, PAK3, S1PR3, MYOF, TMEM156, A4GALT, SIDT2, OSR1, HLA-G, CTSA, MAP2, SLC22A23, DLL3, RAP1B, TFAM, PFKFB3, CDC73,
BYSL, BLMH, FPGS, DUSP13B, LGI1, PKN2, TIMM10, GTSE1, COQ8A, GRB2, C5, NOTCH1, GPX4, UHRF1, COX6A1, COCH, TIPIN, IRF3, PAK2, ARAF, CXCL13, NECTIN3, HNRNPR, COX6C, TRADD,
DLL1, HHIP, CSTF3, DBT, FNDC3B, NUDT4, SLC16A3, MAG, PSME4, RHOB, FMO1, ABI2, WDR3, APLNR, ACOX1, RHOJ, LHX6, KDM5A, RPL36, RAB13, UGT1A9, HLCS, ERBIN, ORC4, ARHGAP10,
MYH2, PSMB8, NOX1, WARS1, SNAI2, ACTG2, TNFRSF19, ANLN, PGF, BGLAP, TUBA1A, ITGA1, N4BP2L1, HOPX, TMED2, CD53, EEF1D, F13A1, REEP6, PSEN2, TPMT, GMFB, NDUFA7, CCT7, ADAMTS5,
MAP1LC3A, MBD1, SEC14L3, CAPN3, PC, CYP8B1, DHRS4, PSRC1, ATF6, GSTM5, PTPRF, PGD, NPY, TIMM10B, PPP3CB, KCNA5, RASL11B, TSLP, NAV2, SPTLC2, DHRS7, SLC38A4, ARRDC2, MARCKSL1, CYLD,
P4HA2, LTC4S, ACOT7, TNFRSF11A, DENND2B, CKMT2, NDE1, MXRA7, ATRNL1, CCNDBP1, NODAL, AP3M2, SLC24A3, MT1M, HSPBAP1, IARS1, LILRB4, INHBC, SELENOS, MBD3, UGT2B28, SRP9, TAF15, KRT80, PVR,
CPE, NCAPG, ABCD3, MALAT1, ADH4, PPARGC1B, AKR1A1, PLAA, DACT1, TFAP2C, UBE2D3, CAVIN2, NOP56, LTBR, TNFSF4, ETV4, SMO, SFTPB, PTGFR, LIMA1, PPM1B, EBP, SLC39A8, TALDO1, TUBB2A,
AVPR1A, CYP2B6, NAT2, DCX, NTN4, CLK3, NUMB, PAK6, RPL18, DOK4, STMN2, EFNB3, PLA2G2C, ADAMDEC1, CST7, GALNT4, UBE2J2, HTATIP2, PAPSS2, SLC6A6, SIGMAR1, INHBE, CSF2RB, PDCD5, ARRB1,
ATP2A1, UBE2B, OXCT1, GULOP, CACNA1A, UGP2, CGREF1, BLNK, RCAN2, CNR1, GJB1, SLC25A20, FMO3, IMPDH2, IL17RB, NBL1, INMT, RFFL, FANCA, BBOX1, XIST, TMED3, FRZB, RECK, RORC,
LRRFIP1, CCNI, FXYD5, PRPF19, NABP1, KNSTRN, CXCL6, SNAP29, SH3BGRL3, PEX13, OSBPL3, NME4, ERN1, SERTAD1, IDO1, ST3GAL2, IQGAP2, LAMTOR2, ALDH9A1, INS, KIF1B, MIR21, LRRC28, FCHO2, ATAD2,
MKRN2, CLIC1, CAVIN3, SKAP2, IREB2, BPIFA1, MAPK10, ACSM2A, RAB7A, TRAF4, CACYBP, TPM4, PAX6, CCPG1, IMPA2, P2RY1, ARF1, PCBP3, HSDL2, DNAJB4, GDI2, SLN, MRPL49, PCF11, INPP5D,
RPL35A, NPEPPS, STRBP, SP4, GTPBP4, ERMP1, TMEM98, GPHN, TEP1, PLEKHA2, LAT, SNU13, DDAH1, SORD, FGF9, ACOT2, RASD1, RBL1, RIPK2, PINK1, IFI44, BIN1, IFIH1, PMEPA1, NR2F6,
GYS2, FSCN1, PSMC6, TMT1A, DNM1L, MTHFD1, RPS3, RPS2, TRIM15, USH2A, PFKP, TUBB6, ALDOB, HSPB3, CIITA, ADSS2, FCHSD2, ARL3, PLLP, RPRM, RCN3, WAS, TFB1M, SLC15A4, MADD,
YES1, NDUFS2, RERG, COPE, SIVA1, RPS27A, LRAT, PLD2, TGFB1I1, DSP, ABHD4, SLC7A7, GPRC5A, TSC1, CAMK2N1, NLRP3, NET1, MPG, KDELR3, RDX, SERBP1, DUSP8, STAT4, CNOT12, EDA2R,
SCGB2A2, NOP58, EIF3H, LANCL2, RNF2, HBS1L, MDH1, IL15, AQP7, PYGL, POLG, MAP4K4, ACADS, GPT2, TPM2, SLC15A1, SOX18, SPSB1, ATP2B4, POU2F1, SLC25A5, MASP1, RPL23, TNFRSF10A, CYP26A1,
PCSK2, PTGES2, HIF3A, ATL2, LIMK1, PFDN5, RHPN2, DOCK4, HSD3B7, SGPP1, SEPTIN4, AGTRAP, PLEKHO1, RRAGD, BBS4, OPLAH, SOCS5, ITGAV, EZH2, HADHA, LPIN1, PDX1, MAOB, CRISPLD2, PLA1A,
HSD17B6, QSOX1, ANK3, PBX1, EIF1, ETFB, PSMC3, IRAK2, TM4SF1, ACSL6, SERF2, SCUBE2, ABCB7, CRCP, RAB40C, NDFIP2, PRG2, NUDT18, HAUS8, DDX42, CFHR1, POLR2G, CNTFR, HS2ST1, CAPN5,
BTBD3, ANAPC1, PRTN3, DOCK9, RNF128, HCRT, RNF19B, PDCD2, RHBDF2, PURA, PIK3R2, IL32, NFE2, BORA, JCHAIN, LMO4, CUL4A, MED13L, ACP1, GLI3, NDUFV1, TSPAN4, CYP24A1, AGXT, ACTN1,
GPC1, CXADR, PGM1, TTC3, RPLP0, NR1H2, BCAR3, MBL2, BCL10, CCNL1, SUCLG1, CYP4B1, HOTAIR, IFI27L2, HOXC8, FGB, C4B, YWHAQ, KRT7, CCT5, NIBAN1, CS, ACTA1, CYP2C8, ZFHX4,
CNBP, ITGB7, CD58, THNSL2, SEL1L, FGF13, ARL6IP1, DNAJB2, DNAJB5, CREB5, PBX2, MYO1D, LZTFL1, CNN2, FOXA3, EHD3, CD200, RBPJ, PEMT, STK17A, CCKAR, DDX46, RPS11, TNFRSF14, CIDEB,
RPL21, SPRY1, NCOA1, GAD1, KNG1, MIR29C, DDX4, RPL23A, CA4, HCCS, ACVR1B, ELAC2, PGS1, FBXL3, PICK1, STX8, ZDHHC7, FKBPL, SPTBN1, PER1, RGS3, KCNN2, GPAT3, PRDX5, IL2RB,
NME2, KPNB1, RETSAT, UQCRB, NMI, RBM24, ZFPM1, ZMIZ1, PCP4, ZBP1, MALT1, KRT4, ALDH6A1, CTNND2, PTBP3, PRDX3, TACC2, TRA2B, PLXDC2, EHD4, SLC26A1, SUCLA2, PTPRR, RBBP7, MBD2,
GPM6B, DCXR, CEL, SIRPA, ENTPD5, CDH13, SERPIND1, CHRM2, TRAF6, ADH7, FOXQ1, PTPRD, RPL13, SORL1, ZBTB20, HPSE, FBN1, CTSK, HEXB, MVD, F5, GBP2, TULP4, ZBTB24, CDK10,
NOL6, KRCC1, HUWE1, TSG101, FIP1L1, RBM34, IFT20, TNFRSF18, ING4, TGDS, SWAP70, ZHX1, CCDC28B, FGF16, SLC25A47, MACROD1, GTF2H1, PLD3, PPID, FGR, PTPN21, UBE3A, ARHGAP26, KPNA3, JAM2,
GALNT3, TLN2, NPTX2, COL15A1, FCGRT, DRAM1, PGAM2, EPS8L2, TENT5C, ZMYND8, FOXC1, PCYT1A, SMTN, MAGED2, ESPN, RPL41, PDK2, DST, PRKACA, NCAPG2, NOCT, PTGER1, ENPP1, IRF9, TPT1,
ERRFI1, DHCR7, TM4SF19, FAM3D, GPR37L1, H4C12, AQP9, MB, TXNL1, AS3MT, MYLIP, PTPN6, SLC25A25, TDO2, ZFP36L2, CROT, SELENOW, FOXA1, EIF2AK2, MSMB, COL14A1, INPP1, RAP1GAP, TUBA8, ME3,
PELO, NPAS2, MAPK8IP1, MFN1, LRIG1, CLEC2D, NDUFB2, CHRNB1, TAX1BP1, TIMM9, ZDHHC2, PTER, MC1R, CD70, SLC22A1, ELK1, FBXO11, AP3S1, HERC1, IL3RA, COPS5, VNN3P, CBFA2T3, WRN, CDH4,
EPM2AIP1, HAPLN2, BRMS1, RASD2, GGTA1P, PDS5B, CHKA, AK1, DNAJB6, HSD17B10, ITIH3, PHEX, KIF20B, IER5, TIA1, LNPEP, RSRC2, PKIB, CSRNP1, SULT2B1, SEC31A, ITIH2, SYNGR1, ZFAND5, SFTPD,
PDLIM5, MPST, KRT1, GAD2, PDE4DIP, BACH1, SLC5A1, P2RY2, PA2G4, SLC19A1, DIO1, NTS, INKA2, SLC1A1, MIR27A, UPK1A, CTSW, NFATC1, TP53BP1, SETMAR, MECR, TRAF3IP2, CACNG5, DPAGT1, PLEKHG3,
HCP5, BRIX1, ADAM19, PITPNC1, DLX5, EXT1, ENTPD1, WDR1, YTHDF2, CCDC50, STBD1, MGAT2, IGSF11, CRELD1, SLIT3, EIF1AY, ENSA, H2BC5, H2BC4, H2BC9, HEXA, FBXO9, WNK1, SNX4, PNPT1,
GRHL3, ELF2, FPR2, PRKAG1, TRIM63, RAI14, VCPIP1, COX8A, CDC42BPB, HSPA12A, PELI2, SELENOM, ADRB2, BDKRB2, PRSS8, IL13RA1, NR2F1, SHCBP1, TNS1, SLC16A6, ASF1B, TLR3, ACSL5, NUCKS1, SLC25A30,
LYZ, DNAJC12, DEK, CTNND1, EIF3C, MMP11, ARL4D, NEUROD1, XPO1, CD34, ANK2, CENPI, ABCA5, TSHZ1, RPL32, SIRT3, CAPNS1, KALRN, NAB1, CD93, SMPDL3A, KLF12, CDC42BPA, FRMD4A, ALPL,
CDCA2, BARD1, DEPP1, IER2, GIP, EPB41L3, HLA-DMB, NUP107, PTHLH, KCMF1, WDR5, COMMD10, TCIRG1, H3-3A, RND2, KCTD1, KLHL23, DBNDD2, EYA3, SETD4, TP53INP2, RAB2A, FMN2, FAM3C, NIBAN2,
PRELP, PLCG1, SRPX2, PTP4A2, PPIL3, TFE3, DMXL2, PNPLA7, RAB38, ARID1B, PI4KA, SLK, RAB27B, ERCC6, MKNK1, ANTXR1, BRD2, ARHGAP29, GNB2, HMGN2, PLP1, TACC1, CTNNAL1, PAX8, ATXN1,
TARS1, CRYM, ATG7, BZW1, YAP1, EPHA2, CLK1, NUF2, HADHB, WIPI1, GATA2, REG3A, COL9A3, ADIRF, SCAF8, PNMA2, POM121, GPIHBP1, KLHL17, TLCD2, GDNF, PPP1R1B, FABP2, HHEX, APCS,
MTR, THRB, PDPN, USP10, TP53I11, KANK4, CD82, CGN, LANCL1, MIR200C, MLF2, RPL34, WTAP, PLIN3, LTBP3, MIS18BP1, GPSM1, ATG3, SUMO3, RPL10A, SYT5, KNTC1, CARHSP1, RABGGTB, CUX1,
TMEM158, ASCL1, TAF1D, TEF, ARHGEF3, MYL11, MIA, RBMS1, NR1D1, EFNB2, PTPRC, SAA1
